Organism: Rattus norvegicus
Source: Gene Ontology annotations
Aspect: molecular function
Evidence codes: IBA biological aspect of ancestor; IDA direct assay; IEA electronic annotation; IMP mutant phenotype; ISO sequence orthology; ISS sequence or structural similarity; TAS traceable author statement

Genes annotated directly (3):
- Dbh: enables, IMP PMID:11521740; IDA PMID:15380000; TAS PMID:2325165; IEA; 3 more
- Moxd1 (monooxygenase, DBH-like 1): enables, IEA
- Moxd2 (monooxygenase, DBH-like 2): enables, IEA

GO term: dopamine beta-monooxygenase activity
Catalysis of the reaction: L-ascorbate + dopamine + O2 = (R)-noradrenaline + dehydroascorbate + H2O.
Identifier: GO:0004500
Synonyms: dopamine b-hydroxylase activity
Parent terms: is a oxidoreductase activity, acting on paired donors, with incorporation or reduction of molecular oxygen, reduced ascorbate as one donor, and incorporation of one atom of oxygen
